Organism: Homo sapiens
Source: Gene Ontology annotations
Aspect: cellular component
Evidence codes: IDA direct assay

Genes annotated directly (1):
- EGFR (epidermal growth factor receptor): located in, IDA PMID:17714434

GO term: multivesicular body, internal vesicle lumen
The volume enclosed by the membrane of the multivesicular body internal vesicle.
Identifier: GO:0097489
Parent terms: is a vesicle lumen; is a endosomal intralumenal vesicle lumen; part of multivesicular body, internal vesicle
